GO term: lipoate synthase activity
Species: Caenorhabditis elegans
Database: Gene Ontology annotations
Description: Catalysis of the reaction: [[Fe-S] cluster scaffold protein carrying a second [4Fe-4S]2+ cluster] + N(6)-octanoyl-L-lysyl-[protein] + 2 oxidized [2Fe-2S]-[ferredoxin] + 2 S-adenosyl-L-methionine + 4 H+ = [[Fe-S] cluster scaffold protein] + N(6)-[(R)-dihydrolipoyl]-L-lysyl-[protein] + 4 Fe3+ + 2 hydrogen sulfide + 2 5'-deoxyadenosine + 2 L-methionine + 2 reduced [2Fe-2S]-[ferredoxin].
Identifier: GO:0016992
Synonyms: lipoic acid synthase
Parent terms: is a sulfurtransferase activity
Aspect: molecular function
Evidence codes: IBA biological aspect of ancestor; IEA electronic annotation

Genes annotated directly (1):
- lias-1 (Lipoyl synthase, mitochondrial): enables, IEA; IBA
